Organism: Homo sapiens
Source: Harmonizome dataset GeneRIF Biological Term Annotations
Set type: biological term
Association: gene-biological term associations from literature-supported statements describing functions of genes
Measurement: association by literature curation

Genes (13):
BCL2 CEBPA CRBN DDB1 HIF1A IFNB1 IRF4 KRAS RPS14 SDC1 SPIB TNFRSF11B TNFSF11

Gene set: lenalidomide
